Organism: Xenopus tropicalis
Source: Alliance of Genome Resources disease annotations
Evidence codes: IEA electronic annotation

Associated genes (2):
- pkd1 (polycystin 1, transient receptor potential channel interacting): implicated via orthology, IEA based on PKD1 (Hsa), Pkd1 (Mmu)
- myc (MYC proto-oncogene, bHLH transcription factor): marker via orthology, IEA based on MYC (Hsa)

Disease: polycystic kidney disease 1
A autosomal dominant polycystic kidney disease that has material basis in autosomal dominant inheritance of mutation in the PKD1 gene on chromosome 16p13.3.
Identifier: DOID:0110858
Synonyms: adult polycystic kidney disease type 1; adult polycystic kidney disease, type I; APKD1; PKD1; polycystic kidney disease type 1; polycystic kidney type 1, autosomal dominant disease
Parent terms: is a autosomal dominant polycystic kidney disease
